Organism: Schizosaccharomyces pombe
Source: PomBase single-locus phenotype annotations

Genes whose perturbation gives this phenotype (2):
- myo2 (myosin II heavy chain myo2): myo2delta (deletion, microscopy) PMID:9415380
- rad15 (transcription factor TFIIH complex subunit Rad15): rad15delta (deletion, microscopy) PMID:23697806

Phenotype: inviable after spore germination, without cell division, with elongated, septated germ tube
A phenotype in which a spore germinates to produce an elongated germ tube, and undergoes septation, but does not go on to form a viable dividing cell.
Identifier: FYPO:0000315
Synonyms: inviable after spore germination, without cell division, elongated, septated cell; inviable following spore germination with elongated, septated germ tube; inviable germinated spore, without cell division, with elongated, septated germ tube; lethal after spore germination, without cell division, with elongated, septated germ tube
Parent terms: is a inviable after spore germination, without cell division, with elongated germ tube; is a inviable septated vegetative cell with abnormal cell morphology; is a elongated septated vegetative cell
